Relations of Homo sapiens TGOLN2 in curated interaction databases, through Pathway Commons (part 1 of 2)

TGOLN2 interacts with A4GALT (BioGRID) [PMID 35696571]; ABCA2 (BioGRID) [PMID 35696571]; ABCA7 (BioGRID) [PMID 35696571]; ABCB7 (BioGRID) [PMID 35696571]; ABCC1 (BioGRID) [PMID 35696571]; ABCC3 (BioGRID) [PMID 35696571]; ABCC4 (BioGRID) [PMID 35696571]; ABCE1 (IntAct/BioGRID) [PMID 29568061, 35696571]; ABCF1 (BioGRID) [PMID 35696571]; ABHD12 (BioGRID) [PMID 35696571]; ABHD14A-ACY1 (BioGRID) [PMID 35696571]; ABI2 (IntAct/BioGRID) [PMID 29568061]; ABL1 (IntAct) [PMID 17474147]; ACBD3 (IntAct/BioGRID) [PMID 22124328, 29568061]; ACKR3 (BioGRID) [PMID 35696571]; ACLY (BioGRID) [PMID 35696571]; ACP1 (BioGRID) [PMID 35696571]; ADAM10 (BioGRID) [PMID 35696571]; ADAM12 (BioGRID) [PMID 35696571]; ADAM15 (BioGRID) [PMID 35696571]; ADAM17 (BioGRID) [PMID 35696571]; ADAM22 (BioGRID) [PMID 35696571]; ADAM9 (BioGRID) [PMID 35696571]; ADGRA3 (BioGRID) [PMID 35696571]; ADGRE2 (BioGRID) [PMID 35696571].
TGOLN2 interacts with ADGRE5 (BioGRID) [PMID 35696571]; ADGRG1 (BioGRID) [PMID 35696571]; ADPGK (BioGRID) [PMID 35696571]; ADSL (BioGRID) [PMID 35696571]; AGFG1 (IntAct/BioGRID) [PMID 29568061]; AGPAT2 (BioGRID) [PMID 35696571]; AGRN (BioGRID) [PMID 35696571]; AGT (IntAct/BioGRID) [PMID 32814053, 35696571]; AHCYL1 (IntAct/BioGRID) [PMID 29568061]; AHCYL2 (IntAct/BioGRID) [PMID 29568061]; AIF1 (BioGRID) [PMID 35696571]; AIMP1 (IntAct/BioGRID) [PMID 29568061]; AIP (BioGRID) [PMID 35696571]; AK2 (BioGRID) [PMID 35696571]; AKAP1 (BioGRID) [PMID 35696571]; AKAP12 (IntAct/BioGRID) [PMID 29568061]; ALCAM (BioGRID) [PMID 35696571]; ALDH3A2 (BioGRID) [PMID 35696571]; ALG1 (IntAct/BioGRID) [PMID 29568061, 35696571]; ALG11 (BioGRID) [PMID 35696571]; ALG12 (BioGRID) [PMID 35696571]; ALG2 (IntAct/BioGRID) [PMID 26186194, 28514442, 33961781]; ALG3 (BioGRID) [PMID 35696571]; ALG6 (BioGRID) [PMID 35696571]; ALG9 (BioGRID) [PMID 35696571].
TGOLN2 interacts with AMIGO2 (BioGRID) [PMID 35696571]; ANKRD27 (IntAct/BioGRID) [PMID 29568061]; ANO6 (BioGRID) [PMID 35696571]; ANPEP (BioGRID) [PMID 35696571]; ANTXR1 (BioGRID) [PMID 35696571]; AP1AR (IntAct/BioGRID) [PMID 29568061]; AP1B1 (IntAct/BioGRID) [PMID 29568061]; AP1G1 (IntAct/BioGRID) [PMID 29568061]; AP1M1 (IntAct/BioGRID/HPRD) [PMID 7569928, 10814565, 15254094, 26186194, 28514442, 29568061 and 1 more]; AP1M2 (HPRD) [PMID 7569928]; AP2A1 (IntAct/BioGRID) [PMID 29568061]; AP2A2 (IntAct/BioGRID) [PMID 29568061]; AP2B1 (IntAct/BioGRID) [PMID 20603002, 29568061]; AP2M1 (BIND/IntAct/BioGRID/HPRD) [PMID 10814565, 15254094, 15916959, 20603002, 29568061]; AP3B1 (IntAct/BioGRID) [PMID 29568061]; AP3D1 (IntAct/BioGRID) [PMID 29568061]; AP3M1 (BioGRID/HPRD) [PMID 9794796, 10814565, 15254094]; AP4E1 (IntAct/BioGRID) [PMID 29568061]; AP4M1 (HPRD) [PMID 9794796]; AP4S1 (IntAct/BioGRID) [PMID 29568061]; APEX1 (BioGRID) [PMID 35696571]; APLP2 (BioGRID) [PMID 35696571]; APOA1 (IntAct) [PMID 33845483]; APOL2 (BioGRID) [PMID 35696571]; APP (IntAct/BioGRID) [PMID 29568061, 35696571].
TGOLN2 interacts with APPL1 (IntAct/BioGRID) [PMID 29568061]; APPL2 (IntAct/BioGRID) [PMID 29568061]; ARCN1 (IntAct/BioGRID) [PMID 29568061]; ARF4 (IntAct/BioGRID) [PMID 29568061]; ARF5 (BioGRID) [PMID 26186194]; ARF6 (IntAct/BioGRID) [PMID 26186194, 28514442, 33961781]; ARFGAP2 (IntAct/BioGRID) [PMID 29568061]; ARFGAP3 (IntAct/BioGRID) [PMID 29568061]; ARFGEF1 (BioGRID) [PMID 35696571]; ARFGEF2 (IntAct/BioGRID) [PMID 29568061, 35696571]; ARFIP1 (IntAct/BioGRID) [PMID 29568061]; ARHGAP1 (IntAct/BioGRID) [PMID 29568061]; ARHGAP21 (BioGRID) [PMID 35696571]; ARHGEF10 (IntAct/BioGRID) [PMID 29568061]; ARL1 (IntAct/BioGRID) [PMID 29568061]; ARL13B (IntAct/BioGRID) [PMID 29568061]; ARL6IP6 (BioGRID) [PMID 35696571]; ARSA (BioGRID) [PMID 35696571]; ARSK (BioGRID) [PMID 35696571]; ARV1 (BioGRID) [PMID 35696571]; ASPH (BioGRID) [PMID 35696571]; ATAD3B (IntAct/BioGRID) [PMID 29568061]; ATF6 (BioGRID) [PMID 35696571]; ATF6B (BioGRID) [PMID 35696571]; ATG9A (IntAct) [PMID 21169990].
TGOLN2 interacts with ATM (BioGRID) [PMID 35696571]; ATP13A1 (BioGRID) [PMID 33961781]; ATP13A3 (IntAct/BioGRID) [PMID 29568061]; ATP1A1 (BioGRID) [PMID 35696571]; ATP1A3 (BioGRID) [PMID 26186194, 33961781]; ATP1B1 (BioGRID) [PMID 35696571]; ATP1B3 (BioGRID) [PMID 35696571]; ATP2A2 (IntAct/BioGRID) [PMID 29568061, 35696571]; ATP2A3 (BioGRID) [PMID 35696571]; ATP2B1 (IntAct/BioGRID) [PMID 29568061, 35696571]; ATP2C1 (IntAct/BioGRID) [PMID 29568061]; ATP5F1B (BioGRID) [PMID 35696571]; ATP5F1C (IntAct/BioGRID) [PMID 29568061]; ATP5PD (BioGRID) [PMID 35696571]; ATP5PO (BioGRID) [PMID 35696571]; ATP6AP1 (BioGRID) [PMID 35696571]; ATP6AP2 (BioGRID) [PMID 35696571]; ATP6V0A1 (BioGRID) [PMID 35696571]; ATP6V0A2 (BioGRID) [PMID 35696571]; ATP6V1A (IntAct/BioGRID) [PMID 29568061]; ATP6V1B2 (IntAct/BioGRID) [PMID 29568061]; ATP6V1D (IntAct/BioGRID) [PMID 29568061]; ATP6V1E1 (IntAct/BioGRID) [PMID 29568061]; ATP7A (IntAct/BioGRID) [PMID 29568061]; ATP7B (IntAct/BioGRID) [PMID 29568061].
TGOLN2 interacts with ATP9A (BioGRID) [PMID 35696571]; ATR (BioGRID) [PMID 35696571]; ATRIP (BioGRID) [PMID 35696571]; ATRN (BioGRID) [PMID 35696571]; AUP1 (IntAct/BioGRID) [PMID 29568061]; AXL (BioGRID) [PMID 35696571]; B3GALNT1 (BioGRID) [PMID 35696571]; B3GALNT2 (BioGRID) [PMID 35696571]; B3GALT6 (BioGRID) [PMID 35696571]; B3GAT3 (BioGRID) [PMID 35696571]; B3GLCT (BioGRID) [PMID 35696571]; B3GNT9 (BioGRID) [PMID 35696571]; B4GALNT1 (BioGRID) [PMID 35696571]; B4GALT1 (BioGRID) [PMID 35696571]; B4GALT3 (BioGRID) [PMID 35696571]; B4GALT4 (BioGRID) [PMID 35696571]; B4GALT5 (BioGRID) [PMID 35696571]; B4GALT7 (BioGRID) [PMID 35696571]; B4GAT1 (BioGRID) [PMID 35696571]; BACE2 (BioGRID) [PMID 35696571]; BASP1 (IntAct/BioGRID) [PMID 29568061]; BCAP29 (BioGRID) [PMID 35696571]; BCAP31 (BioGRID) [PMID 35696571]; BCCIP (IntAct/BioGRID) [PMID 29568061]; BDNF (BioGRID) [PMID 35696571].
TGOLN2 interacts with BET1L (IntAct/BioGRID) [PMID 29568061]; BGN (BioGRID) [PMID 35696571]; BLTP3A (IntAct/BioGRID) [PMID 29568061]; BLTP3B (IntAct/BioGRID) [PMID 29568061]; BMP1 (BioGRID) [PMID 35696571]; BMP2K (IntAct/BioGRID) [PMID 29568061]; BMP6 (BioGRID) [PMID 35696571]; BMPER (BioGRID) [PMID 35696571]; BMPR1A (BioGRID) [PMID 35696571]; BMPR2 (BioGRID) [PMID 35696571]; BOLA2 (BioGRID) [PMID 35696571]; BOLA2B (BioGRID) [PMID 35696571]; BORCS6 (IntAct/BioGRID) [PMID 29568061]; BPNT2 (BioGRID) [PMID 35696571]; BRAF (BioGRID) [PMID 35696571]; BRCC3 (BioGRID) [PMID 35696571]; BRI3BP (BioGRID) [PMID 35696571]; BSCL2 (BioGRID) [PMID 35696571]; BSG (IntAct/BioGRID) [PMID 29568061, 35696571]; BST2 (BioGRID) [PMID 35696571]; BTD (BioGRID) [PMID 35696571]; BTN2A1 (BioGRID) [PMID 35696571]; BTN3A2 (BioGRID) [PMID 35696571]; BZW2 (BioGRID) [PMID 35696571]; C1GALT1 (BioGRID) [PMID 35696571].
TGOLN2 interacts with C1GALT1C1 (BioGRID) [PMID 35696571]; C1QBP (BioGRID) [PMID 35696571]; C1QTNF6 (BioGRID) [PMID 35696571]; C1RL (BioGRID) [PMID 35696571]; C4A (BioGRID) [PMID 35696571]; C5orf15 (BioGRID) [PMID 35696571]; C8B (BioGRID) [PMID 35696571]; C9orf72 (IntAct/BioGRID) [PMID 29568061]; CA12 (BioGRID) [PMID 35696571]; CA5A (BioGRID) [PMID 35696571]; CACHD1 (BioGRID) [PMID 35696571]; CACNA2D1 (BioGRID) [PMID 35696571]; CACYBP (BioGRID) [PMID 35696571]; CADM1 (BioGRID) [PMID 35696571]; CALD1 (BioGRID) [PMID 35696571]; CALR (BioGRID) [PMID 35696571]; CALU (IntAct/BioGRID) [PMID 29568061, 35696571]; CAMLG (BioGRID) [PMID 35696571]; CANT1 (BioGRID) [PMID 35696571]; CANX (BioGRID) [PMID 35696571]; CASK (IntAct/BioGRID) [PMID 29568061]; CAV1 (BioGRID) [PMID 35696571]; CAV2 (BioGRID) [PMID 35696571]; CBX3 (BioGRID) [PMID 35696571]; CCDC134 (BioGRID) [PMID 35696571].
TGOLN2 interacts with CCDC47 (BioGRID) [PMID 35696571]; CCN1 (BioGRID) [PMID 35696571]; CCN2 (BioGRID) [PMID 35696571]; CCN3 (BioGRID) [PMID 35696571]; CCPG1 (BioGRID) [PMID 35696571]; CCT2 (IntAct) [PMID 32814053]; CCT8 (BioGRID) [PMID 35696571]; CD109 (BioGRID) [PMID 35696571]; CD151 (BioGRID) [PMID 35696571]; CD276 (BioGRID) [PMID 35696571]; CD320 (BioGRID) [PMID 35696571]; CD44 (BioGRID) [PMID 35696571]; CD46 (BioGRID) [PMID 35696571]; CD47 (BioGRID) [PMID 35696571]; CD53 (BioGRID) [PMID 33961781]; CD55 (BioGRID) [PMID 35696571]; CD58 (BioGRID) [PMID 35696571]; CD59 (BioGRID) [PMID 35696571]; CD70 (BioGRID) [PMID 35696571]; CDC37 (BioGRID) [PMID 35696571]; CDCA3 (IntAct/BioGRID) [PMID 29568061]; CDH13 (BioGRID) [PMID 35696571]; CDH2 (BioGRID) [PMID 35696571]; CDIPT (BioGRID) [PMID 35696571]; CDKAL1 (BioGRID) [PMID 35696571].
TGOLN2 interacts with CDON (BioGRID) [PMID 35696571]; CELSR1 (BioGRID) [PMID 35696571]; CELSR2 (BioGRID) [PMID 35696571]; CELSR3 (BioGRID) [PMID 35696571]; CEMIP2 (BioGRID) [PMID 35696571]; CERCAM (BioGRID) [PMID 35696571]; CERS1 (BioGRID) [PMID 35696571]; CERS5 (BioGRID) [PMID 35696571]; CERS6 (BioGRID) [PMID 35696571]; CFAP410 (BioGRID) [PMID 35696571]; CFH (BioGRID) [PMID 35696571]; CGREF1 (BioGRID) [PMID 35696571]; CHD1L (BioGRID) [PMID 26186194]; CHID1 (BioGRID) [PMID 35696571]; CHORDC1 (BioGRID) [PMID 35696571]; CHP1 (BioGRID) [PMID 35696571]; CHPF (BioGRID) [PMID 35696571]; CHPF2 (BioGRID) [PMID 35696571]; CHPT1 (BioGRID) [PMID 35696571]; CHRNA5 (BioGRID) [PMID 35696571]; CHST12 (BioGRID) [PMID 35696571]; CHST14 (BioGRID) [PMID 35696571]; CHST3 (BioGRID) [PMID 35696571]; CHSY1 (BioGRID) [PMID 35696571]; CHSY3 (BioGRID) [PMID 35696571].
TGOLN2 interacts with CIAPIN1 (BioGRID) [PMID 35696571]; CISD2 (BioGRID) [PMID 35696571]; CKAP2 (BioGRID) [PMID 35696571]; CKAP4 (IntAct/BioGRID) [PMID 29568061, 35696571]; CLCC1 (BioGRID) [PMID 35696571]; CLCN7 (IntAct/BioGRID) [PMID 29568061]; CLGN (BioGRID) [PMID 35696571]; CLIC1 (BioGRID) [PMID 35696571]; CLINT1 (IntAct/BioGRID) [PMID 29568061]; CLN6 (BioGRID) [PMID 35696571]; CLPTM1 (BioGRID) [PMID 35696571]; CLPTM1L (BioGRID) [PMID 35696571]; CLSTN1 (BioGRID) [PMID 35696571]; CLSTN3 (BioGRID) [PMID 35696571]; CLU (BioGRID) [PMID 35696571]; CNIH4 (BioGRID) [PMID 35696571]; CNNM3 (BioGRID) [PMID 35696571]; CNP (IntAct/BioGRID) [PMID 29568061]; CNPY2 (BioGRID) [PMID 35696571]; CNPY3 (BioGRID) [PMID 35696571]; CNPY4 (BioGRID) [PMID 35696571]; CNTNAP1 (BioGRID) [PMID 35696571]; CNTNAP3 (BioGRID) [PMID 35696571]; COCH (BioGRID) [PMID 35696571]; COL12A1 (BioGRID) [PMID 35696571].
TGOLN2 interacts with COL15A1 (BioGRID) [PMID 35696571]; COL18A1 (BioGRID) [PMID 35696571]; COL1A1 (BioGRID) [PMID 35696571]; COL3A1 (BioGRID) [PMID 35696571]; COL4A1 (BioGRID) [PMID 35696571]; COL4A2 (BioGRID) [PMID 35696571]; COL4A4 (BioGRID) [PMID 35696571]; COL4A5 (BioGRID) [PMID 35696571]; COL4A6 (BioGRID) [PMID 35696571]; COL5A1 (BioGRID) [PMID 35696571]; COL6A1 (BioGRID) [PMID 35696571]; COL7A1 (BioGRID) [PMID 35696571]; COLGALT1 (BioGRID) [PMID 35696571]; COPA (IntAct/BioGRID) [PMID 29568061, 35696571]; COPB1 (IntAct/BioGRID) [PMID 29568061]; COPB2 (IntAct/BioGRID) [PMID 29568061]; COPE (IntAct/BioGRID) [PMID 29568061, 35696571]; COPG1 (IntAct/BioGRID) [PMID 29568061]; COPG2 (IntAct/BioGRID) [PMID 29568061]; COPS4 (BioGRID) [PMID 35696571]; COPS8 (BioGRID) [PMID 35696571]; CPD (IntAct/BioGRID) [PMID 29568061, 35696571]; CPNE8 (IntAct/BioGRID) [PMID 29568061]; CPSF1 (BioGRID) [PMID 35696571]; CPSF2 (BioGRID) [PMID 35696571].
TGOLN2 interacts with CPSF4 (BioGRID) [PMID 35696571]; CPT1A (BioGRID) [PMID 35696571]; CPVL (BioGRID) [PMID 35696571]; CREB3L2 (BioGRID) [PMID 35696571]; CRELD1 (BioGRID) [PMID 35696571]; CRELD2 (BioGRID) [PMID 35696571]; CRIM1 (BioGRID) [PMID 35696571]; CRIP2 (BioGRID) [PMID 35696571]; CRK (IntAct) [PMID 17474147]; CRLF1 (BioGRID) [PMID 35696571]; CRTAP (BioGRID) [PMID 35696571]; CRYAA (BioGRID) [PMID 24453475]; CSDE1 (BioGRID) [PMID 35696571]; CSGALNACT1 (BioGRID) [PMID 35696571]; CSGALNACT2 (BioGRID) [PMID 35696571]; CSPG4 (BioGRID) [PMID 35696571]; CST3 (BioGRID) [PMID 35696571]; CSTB (BioGRID) [PMID 35696571]; CTNNA1 (BioGRID) [PMID 35696571]; CTNNB1 (BioGRID) [PMID 35696571]; CTNND1 (IntAct/BioGRID) [PMID 29568061]; CTSA (BioGRID) [PMID 35696571]; CTSC (BioGRID) [PMID 35696571]; CTSD (BioGRID) [PMID 35696571]; CTSL (BioGRID) [PMID 35696571].
TGOLN2 interacts with CTSZ (BioGRID) [PMID 35696571]; CUTA (BioGRID) [PMID 35696571]; CXADR (BioGRID) [PMID 35696571]; CXCR4 (BioGRID) [PMID 35696571]; CYB5B (BioGRID) [PMID 35696571]; CYB5R3 (BioGRID) [PMID 35696571]; CYFIP1 (IntAct/BioGRID) [PMID 29568061]; CYFIP2 (IntAct/BioGRID) [PMID 29568061]; CYP1B1 (BioGRID) [PMID 35696571]; CYP51A1 (BioGRID) [PMID 35696571]; DAB2 (IntAct/BioGRID) [PMID 29568061]; DAD1 (BioGRID) [PMID 35696571]; DAG1 (BioGRID) [PMID 35696571]; DAP3 (IntAct/BioGRID) [PMID 29568061]; DCAF12 (BioGRID) [PMID 35696571]; DCAKD (BioGRID) [PMID 35696571]; DCBLD1 (BioGRID) [PMID 35696571]; DCBLD2 (BioGRID) [PMID 35696571]; DDB1 (BioGRID) [PMID 35696571]; DDOST (IntAct/BioGRID) [PMID 29568061, 35696571]; DDX1 (BioGRID) [PMID 35696571]; DDX18 (IntAct/BioGRID) [PMID 29568061]; DDX54 (IntAct/BioGRID) [PMID 29568061]; DDX55 (BioGRID) [PMID 35696571]; DDX56 (IntAct/BioGRID) [PMID 29568061].
TGOLN2 interacts with DEGS1 (BioGRID) [PMID 35696571]; DENND11 (IntAct/BioGRID) [PMID 26186194, 28514442, 33961781]; DENND4C (IntAct/BioGRID) [PMID 29568061]; DENND6A (IntAct/BioGRID) [PMID 29568061]; DEPDC1B (IntAct/BioGRID) [PMID 29568061]; DERL2 (BioGRID) [PMID 35696571]; DGAT1 (BioGRID) [PMID 35696571]; DGCR2 (BioGRID) [PMID 35696571]; DHCR7 (IntAct/BioGRID) [PMID 29568061, 35696571]; DHX15 (BioGRID) [PMID 35696571]; DHX30 (IntAct/BioGRID) [PMID 29568061]; DHX36 (BioGRID) [PMID 35696571]; DIPK1A (BioGRID) [PMID 35696571]; DIPK2A (BioGRID) [PMID 35696571]; DLAT (IntAct/BioGRID) [PMID 29568061]; DLG1 (IntAct/BioGRID) [PMID 29568061]; DMAP1 (BioGRID) [PMID 35696571]; DMXL1 (IntAct/BioGRID) [PMID 29568061, 35696571]; DNAJB11 (BioGRID) [PMID 35696571]; DNAJB12 (BioGRID) [PMID 35696571]; DNAJB14 (BioGRID) [PMID 35696571]; DNAJB4 (BioGRID) [PMID 35696571]; DNAJC1 (BioGRID) [PMID 35696571]; DNAJC10 (BioGRID) [PMID 35696571]; DNAJC16 (BioGRID) [PMID 35696571].
TGOLN2 interacts with DNAJC18 (BioGRID) [PMID 35696571]; DNAJC3 (BioGRID) [PMID 35696571]; DNASE1L1 (BioGRID) [PMID 35696571]; DNASE2 (BioGRID) [PMID 35696571]; DNER (BioGRID) [PMID 35696571]; DNMT1 (BioGRID) [PMID 35696571]; DOCK5 (IntAct/BioGRID) [PMID 28514442, 33961781]; DOLPP1 (BioGRID) [PMID 35696571]; DPM1 (IntAct/BioGRID) [PMID 29568061]; DPY19L1 (BioGRID) [PMID 35696571]; DPY19L3 (BioGRID) [PMID 35696571]; DPY19L4 (BioGRID) [PMID 35696571]; DPYSL2 (BioGRID) [PMID 35696571]; DPYSL3 (BioGRID) [PMID 35696571]; DRG1 (BioGRID) [PMID 35696571]; DSE (BioGRID) [PMID 35696571]; DSEL (BioGRID) [PMID 35696571]; DSG2 (IntAct/BioGRID) [PMID 29568061, 35696571]; DST (IntAct/BioGRID) [PMID 29568061]; DYNLL1 (IntAct/BioGRID) [PMID 29568061]; DYNLRB1 (BioGRID) [PMID 35696571]; E2F1 (BIND) [PMID 12808131]; EBAG9 (IntAct/BioGRID) [PMID 29568061]; EBP (BioGRID) [PMID 35696571]; ECE1 (BioGRID) [PMID 35696571].
TGOLN2 interacts with ECEL1 (BioGRID) [PMID 35696571]; ECI1 (BioGRID) [PMID 35696571]; ECM1 (BioGRID) [PMID 35696571]; EDC3 (BioGRID) [PMID 35696571]; EDEM1 (BioGRID) [PMID 35696571]; EDEM2 (BioGRID) [PMID 35696571]; EDEM3 (BioGRID) [PMID 28366632, 35696571]; EDIL3 (BioGRID) [PMID 35696571]; EEF1B2 (BioGRID) [PMID 35696571]; EEF1D (BioGRID) [PMID 35696571]; EEF2 (BioGRID) [PMID 35696571]; EFEMP1 (BioGRID) [PMID 35696571]; EFNB1 (IntAct/BioGRID) [PMID 29568061]; EGFR (BioGRID) [PMID 35696571]; EHBP1 (IntAct/BioGRID) [PMID 29568061]; EI24 (BioGRID) [PMID 35696571]; EIF2AK2 (BioGRID) [PMID 35696571]; EIF2AK3 (BioGRID) [PMID 35696571]; EIF3A (BioGRID) [PMID 35696571]; EIF4G3 (BioGRID) [PMID 35696571]; ELAC2 (BioGRID) [PMID 35696571]; ELOVL5 (BioGRID) [PMID 35696571]; ELP6 (BioGRID) [PMID 35696571]; EMC1 (BioGRID) [PMID 35696571]; EMC10 (BioGRID) [PMID 35696571].
TGOLN2 interacts with EMC2 (BioGRID) [PMID 35696571]; EMC3 (BioGRID) [PMID 35696571]; EMC4 (BioGRID) [PMID 35696571]; EMC6 (BioGRID) [PMID 35696571]; EMC7 (BioGRID) [PMID 35696571]; EMC8 (BioGRID) [PMID 35696571]; EMC9 (BioGRID) [PMID 35696571]; EMD (IntAct/BioGRID) [PMID 29568061]; EMG1 (BioGRID) [PMID 35696571]; ENDOD1 (BioGRID) [PMID 35696571]; ENG (BioGRID) [PMID 35696571]; ENPP1 (BioGRID) [PMID 35696571]; ENTPD6 (BioGRID) [PMID 35696571]; ENTPD7 (BioGRID) [PMID 35696571]; EOGT (BioGRID) [PMID 35696571]; EPB41 (IntAct/BioGRID) [PMID 29568061]; EPDR1 (BioGRID) [PMID 35696571]; EPHA2 (IntAct/BioGRID) [PMID 29568061, 35696571]; EPHA4 (IntAct/BioGRID) [PMID 29568061]; EPHB2 (BioGRID) [PMID 35696571]; EPHB4 (BioGRID) [PMID 35696571]; EPHX1 (BioGRID) [PMID 35696571]; EPN1 (IntAct/BioGRID) [PMID 29568061]; EPN2 (IntAct/BioGRID) [PMID 29568061]; EPS15L1 (IntAct/BioGRID) [PMID 29568061].
TGOLN2 interacts with ERAP1 (BioGRID) [PMID 35696571]; ERBB2 (BioGRID) [PMID 35696571]; ERG28 (BioGRID) [PMID 35696571]; ERGIC1 (BioGRID) [PMID 35696571]; ERGIC2 (BioGRID) [PMID 35696571]; ERGIC3 (BioGRID) [PMID 35696571]; ERLEC1 (BioGRID) [PMID 35696571]; ERLIN1 (BioGRID) [PMID 35696571]; ERLIN2 (BioGRID) [PMID 35696571]; ERMP1 (BioGRID) [PMID 35696571]; ERO1A (BioGRID) [PMID 35696571]; ERO1B (BioGRID) [PMID 35696571]; ERP29 (BioGRID) [PMID 35696571]; ERP44 (BioGRID) [PMID 35696571]; ESYT1 (IntAct/BioGRID) [PMID 29568061, 35696571]; EWSR1 (BioGRID) [PMID 35696571]; EXOSC7 (BioGRID) [PMID 35696571]; EXT1 (BioGRID) [PMID 35696571]; EXT2 (BioGRID) [PMID 35696571]; EXTL2 (BioGRID) [PMID 35696571]; EXTL3 (BioGRID) [PMID 35696571]; FADS2 (BioGRID) [PMID 35696571]; FAM131B (BioGRID) [PMID 29568061]; FAM135A (IntAct/BioGRID) [PMID 29568061]; FAM20B (BioGRID) [PMID 35696571].
TGOLN2 interacts with FAM219A (IntAct/BioGRID) [PMID 29568061]; FAM234A (BioGRID) [PMID 35696571]; FAM234B (IntAct/BioGRID) [PMID 29568061, 35696571]; FAM3A (BioGRID) [PMID 35696571]; FAM3C (BioGRID) [PMID 35696571]; FAM83B (IntAct/BioGRID) [PMID 29568061]; FAM8A1 (BioGRID) [PMID 35696571]; FAM91A1 (IntAct/BioGRID) [PMID 29568061]; FANCA (BioGRID) [PMID 35696571]; FANCI (IntAct/BioGRID) [PMID 29568061, 35696571]; FAP (BioGRID) [PMID 35696571]; FAT1 (BioGRID) [PMID 35696571]; FAT4 (BioGRID) [PMID 35696571]; FBLN1 (BioGRID) [PMID 35696571]; FBLN5 (BioGRID) [PMID 35696571]; FBN1 (BioGRID) [PMID 35696571]; FBN2 (BioGRID) [PMID 35696571]; FBXO22 (BioGRID) [PMID 35696571]; FBXO28 (BioGRID) [PMID 35696571]; FCHO2 (IntAct/BioGRID) [PMID 29568061]; FDFT1 (BioGRID) [PMID 35696571]; FERMT2 (IntAct/BioGRID) [PMID 29568061]; FGFR4 (BioGRID) [PMID 35696571]; FHOD1 (BioGRID) [PMID 35696571]; FKBP10 (BioGRID) [PMID 35696571].
TGOLN2 interacts with FKBP11 (BioGRID) [PMID 35696571]; FKBP14 (BioGRID) [PMID 35696571]; FKBP2 (BioGRID) [PMID 35696571]; FKBP7 (BioGRID) [PMID 35696571]; FKBP9 (BioGRID) [PMID 35696571]; FKRP (BioGRID) [PMID 35696571]; FKTN (BioGRID) [PMID 35696571]; FLCN (BioGRID) [PMID 35696571]; FLOT2 (IntAct/BioGRID) [PMID 29568061]; FOLR1 (BioGRID) [PMID 35696571]; FOXRED2 (BioGRID) [PMID 35696571]; FRAS1 (BioGRID) [PMID 35696571]; FRMD5 (BioGRID) [PMID 35696571]; FSTL1 (BioGRID) [PMID 35696571]; FSTL3 (BioGRID) [PMID 35696571]; FSTL4 (BioGRID) [PMID 35696571]; FTSJ3 (IntAct/BioGRID) [PMID 29568061]; FUCA2 (BioGRID) [PMID 35696571]; FURIN (IntAct/BioGRID) [PMID 16977309, 35696571]; FUT8 (BioGRID) [PMID 35696571]; FYN (IntAct) [PMID 17474147]; FZD6 (BioGRID) [PMID 35696571]; G6PD (BioGRID) [PMID 35696571]; GAK (IntAct/BioGRID) [PMID 29568061]; GAL (BioGRID) [PMID 35696571].
TGOLN2 interacts with GALNS (BioGRID) [PMID 35696571]; GALNT1 (BioGRID) [PMID 35696571]; GALNT10 (BioGRID) [PMID 35696571]; GALNT2 (IntAct/BioGRID) [PMID 26186194, 28514442, 29568061, 33961781, 35696571]; GALNT3 (BioGRID) [PMID 35696571]; GALNT4 (BioGRID) [PMID 35696571]; GALNT7 (BioGRID) [PMID 35696571]; GANAB (BioGRID) [PMID 35696571]; GAPDH (BioGRID) [PMID 35696571]; GAPVD1 (IntAct/BioGRID) [PMID 29568061]; GAS1 (BioGRID) [PMID 35696571]; GBA1 (BioGRID) [PMID 35696571]; GCC1 (IntAct/BioGRID) [PMID 29568061]; GCC2 (IntAct/BioGRID) [PMID 29568061]; GCNT1 (BioGRID) [PMID 35696571]; GDE1 (BioGRID) [PMID 35696571]; GGA1 (IntAct/BioGRID) [PMID 29568061]; GGA3 (IntAct/BioGRID) [PMID 16977309, 29568061]; GGCX (BioGRID) [PMID 35696571]; GGH (IntAct/BioGRID) [PMID 26186194, 28514442, 35696571]; GGT7 (BioGRID) [PMID 35696571]; GINM1 (BioGRID) [PMID 35696571]; GJA1 (IntAct/BioGRID) [PMID 29568061, 35696571]; GLA (BioGRID) [PMID 35696571]; GLB1 (BioGRID) [PMID 35696571].
TGOLN2 interacts with GLB1L2 (BioGRID) [PMID 35696571]; GLCE (BioGRID) [PMID 35696571]; GLG1 (BioGRID) [PMID 35696571]; GLIPR1 (BioGRID) [PMID 35696571]; GLRX3 (BioGRID) [PMID 35696571]; GLT8D1 (BioGRID) [PMID 35696571]; GLYR1 (BioGRID) [PMID 35696571]; GM2A (BioGRID) [PMID 35696571]; GNAI2 (BioGRID) [PMID 35696571]; GNAI3 (BioGRID) [PMID 35696571]; GNL3 (IntAct/BioGRID) [PMID 29568061]; GNL3L (BioGRID) [PMID 26186194]; GNPTAB (BioGRID) [PMID 35696571]; GNPTG (BioGRID) [PMID 35696571]; GNS (BioGRID) [PMID 35696571]; GOLGA2 (BioGRID) [PMID 35696571]; GOLGA3 (IntAct/BioGRID) [PMID 29568061]; GOLGA4 (IntAct/BioGRID) [PMID 29568061]; GOLGA5 (IntAct/BioGRID) [PMID 29568061, 35696571]; GOLGB1 (IntAct/BioGRID) [PMID 29568061]; GOLIM4 (BioGRID) [PMID 35696571]; GOLM1 (BioGRID) [PMID 35696571]; GOLM2 (BioGRID) [PMID 35696571]; GOLPH3 (IntAct/BioGRID) [PMID 29568061]; GOPC (IntAct/BioGRID) [PMID 26186194, 28514442, 29568061, 33961781, 35696571].
TGOLN2 interacts with GORAB (IntAct/BioGRID) [PMID 29568061]; GORASP2 (IntAct/BioGRID) [PMID 29568061, 35696571]; GOSR1 (IntAct/BioGRID) [PMID 29568061, 35696571]; GPAA1 (BioGRID) [PMID 35696571]; GPAT4 (BioGRID) [PMID 35696571]; GPC1 (BioGRID) [PMID 35696571]; GPD1L (IntAct/BioGRID) [PMID 26186194, 28514442, 33961781]; GPN3 (IntAct/BioGRID) [PMID 28514442]; GPR107 (BioGRID) [PMID 35696571]; GPR180 (BioGRID) [PMID 35696571]; GPR89A (BioGRID) [PMID 35696571]; GPR89B (BioGRID) [PMID 35696571]; GPRC5A (BioGRID) [PMID 35696571]; GPS1 (BioGRID) [PMID 35696571]; GPX8 (BioGRID) [PMID 35696571]; GRAMD1A (BioGRID) [PMID 35696571]; GRAMD1B (BioGRID) [PMID 35696571]; GRB2 (IntAct) [PMID 17474147]; GRIK2 (BioGRID) [PMID 35696571]; GRIPAP1 (IntAct/BioGRID) [PMID 29568061]; GRN (BioGRID) [PMID 35696571]; GSR (BioGRID) [PMID 35696571]; GSTM3 (BioGRID) [PMID 35696571]; GTF3C1 (BioGRID) [PMID 35696571]; GTF3C3 (BioGRID) [PMID 35696571].
TGOLN2 interacts with GTPBP4 (IntAct/BioGRID) [PMID 29568061]; GUSB (BioGRID) [PMID 35696571]; GXYLT1 (BioGRID) [PMID 35696571]; GXYLT2 (BioGRID) [PMID 35696571]; H4C1 (BioGRID) [PMID 35696571]; H4C11 (BioGRID) [PMID 35696571]; H4C12 (BioGRID) [PMID 35696571]; H4C13 (BioGRID) [PMID 35696571]; H4C14 (BioGRID) [PMID 35696571]; H4C15 (BioGRID) [PMID 35696571]; H4C16 (BioGRID) [PMID 35696571]; H4C2 (BioGRID) [PMID 35696571]; H4C3 (BioGRID) [PMID 35696571]; H4C4 (BioGRID) [PMID 35696571]; H4C5 (BioGRID) [PMID 35696571]; H4C6 (BioGRID) [PMID 35696571]; H4C8 (BioGRID) [PMID 35696571]; H4C9 (BioGRID) [PMID 35696571]; H6PD (BioGRID) [PMID 35696571]; HACD2 (BioGRID) [PMID 35696571]; HACD3 (IntAct/BioGRID) [PMID 29568061, 35696571]; HADHA (IntAct/BioGRID) [PMID 29568061]; HEATR1 (BioGRID) [PMID 26186194, 33961781]; HECTD1 (BioGRID) [PMID 35696571]; HEG1 (BioGRID) [PMID 35696571].
TGOLN2 interacts with HEXA (BioGRID) [PMID 35696571]; HEXB (BioGRID) [PMID 35696571]; HFE (BioGRID) [PMID 35696571]; HGS (IntAct/BioGRID) [PMID 29568061]; HIF1AN (BioGRID) [PMID 35696571]; HLA-A (IntAct/BioGRID) [PMID 29568061, 35696571]; HLA-B (BioGRID) [PMID 35696571]; HLA-C (BioGRID) [PMID 35696571]; HLA-E (BioGRID) [PMID 35696571]; HLA-F (BioGRID) [PMID 35696571]; HM13 (IntAct/BioGRID) [PMID 29568061, 35696571]; HMGCR (BioGRID) [PMID 35696571]; HMOX1 (BioGRID) [PMID 35696571]; HMOX2 (BioGRID) [PMID 35696571]; HNRNPK (BioGRID) [PMID 35696571]; HNRNPUL2 (BioGRID) [PMID 35696571]; HOOK3 (IntAct/BioGRID) [PMID 29568061]; HP1BP3 (IntAct/BioGRID) [PMID 29568061]; HS2ST1 (BioGRID) [PMID 26186194, 35696571]; HS6ST2 (BioGRID) [PMID 35696571]; HSP90B1 (BioGRID) [PMID 35696571]; HSPA12A (IntAct/BioGRID) [PMID 26186194, 28514442]; HSPA13 (BioGRID) [PMID 35696571]; HSPA1A (IntAct/BioGRID) [PMID 29568061]; HSPA1B (BioGRID) [PMID 29568061].
TGOLN2 interacts with HSPA2 (BioGRID) [PMID 35696571]; HSPA4L (BioGRID) [PMID 35696571]; HSPA5 (BioGRID) [PMID 35696571]; HSPA7 (BioGRID) [PMID 29568061]; HSPBP1 (BioGRID) [PMID 35696571]; HSPG2 (BioGRID) [PMID 35696571]; HSPH1 (BioGRID) [PMID 35696571]; HTATIP2 (BioGRID) [PMID 35696571]; HTRA1 (BioGRID) [PMID 35696571]; HTT (BioGRID) [PMID 35696571]; HYAL3 (BioGRID) [PMID 35696571]; HYOU1 (IntAct/BioGRID) [PMID 29568061, 35696571]; IFI30 (BioGRID) [PMID 35696571]; IFITM3 (BioGRID) [PMID 35696571]; IFNGR1 (BioGRID) [PMID 35696571]; IFT56 (BioGRID) [PMID 35696571]; IGF1R (BioGRID) [PMID 35696571]; IGF2R (IntAct/BioGRID) [PMID 16977309, 29568061, 35696571]; IGFBP4 (BioGRID) [PMID 35696571]; IGFBP7 (BioGRID) [PMID 35696571]; IGSF10 (BioGRID) [PMID 35696571]; IGSF3 (BioGRID) [PMID 35696571]; IGSF8 (BioGRID) [PMID 35696571]; IKBIP (BioGRID) [PMID 35696571]; IKBKG (BioGRID) [PMID 35696571].
TGOLN2 interacts with IL1RAP (BioGRID) [PMID 35696571]; IL6ST (BioGRID) [PMID 35696571]; ILVBL (IntAct/BioGRID) [PMID 29568061]; IMMT (IntAct/BioGRID) [PMID 29568061]; INTS1 (IntAct/BioGRID) [PMID 26186194, 28514442, 33961781]; INTS12 (BioGRID) [PMID 26186194]; INTS2 (BioGRID) [PMID 26186194]; INTS4 (IntAct/BioGRID) [PMID 26186194, 28514442, 33961781]; INTS5 (IntAct/BioGRID) [PMID 26186194, 28514442]; IPO13 (IntAct/BioGRID) [PMID 26186194, 28514442, 33961781, 35696571]; IRS4 (IntAct/BioGRID) [PMID 29568061]; ISOC1 (BioGRID) [PMID 35696571]; ITFG1 (BioGRID) [PMID 35696571]; ITGA1 (BioGRID) [PMID 35696571]; ITGA11 (BioGRID) [PMID 35696571]; ITGA2 (BioGRID) [PMID 35696571]; ITGA3 (BioGRID) [PMID 35696571]; ITGA5 (BioGRID) [PMID 35696571]; ITGA6 (BioGRID) [PMID 35696571]; ITGA7 (BioGRID) [PMID 35696571]; ITGAV (BioGRID) [PMID 35696571]; ITGB1 (IntAct/BioGRID/HPRD) [PMID 11208159, 29568061, 35696571]; ITGB4 (BioGRID) [PMID 35696571]; ITGB5 (BioGRID) [PMID 35696571]; ITGB8 (BioGRID) [PMID 35696571].
TGOLN2 interacts with ITIH3 (BioGRID) [PMID 26186194]; ITM2B (BioGRID) [PMID 35696571]; ITM2C (BioGRID) [PMID 35696571]; ITPR1 (BioGRID) [PMID 35696571]; ITPR2 (BioGRID) [PMID 35696571]; ITPRIPL2 (BioGRID) [PMID 35696571]; ITSN1 (IntAct/BioGRID) [PMID 29568061]; ITSN2 (IntAct/BioGRID) [PMID 29568061]; JAG2 (BioGRID) [PMID 35696571]; JAGN1 (BioGRID) [PMID 35696571]; JMJD8 (BioGRID) [PMID 35696571]; JPT2 (BioGRID) [PMID 35696571]; JUP (BioGRID) [PMID 35696571]; KARS1 (IntAct/BioGRID) [PMID 29568061]; KCNB2 (IntAct/BioGRID) [PMID 29568061]; KCTD12 (BioGRID) [PMID 35696571]; KDELR1 (BioGRID) [PMID 35696571]; KDELR3 (BioGRID) [PMID 35696571]; KDSR (BioGRID) [PMID 35696571]; KHSRP (BioGRID) [PMID 35696571]; KIAA0319L (IntAct/BioGRID) [PMID 29568061, 35696571]; KIAA1549 (BioGRID) [PMID 35696571]; KIAA2013 (BioGRID) [PMID 35696571]; KIDINS220 (IntAct/BioGRID) [PMID 29568061]; KIF16B (IntAct/BioGRID) [PMID 29568061].
TGOLN2 interacts with KIF18A (BioGRID) [PMID 35696571]; KIF2A (BioGRID) [PMID 35696571]; KIF2C (BioGRID) [PMID 35696571]; KIF4A (BioGRID) [PMID 35696571]; KIF5B (BioGRID) [PMID 35696571]; KIF5C (IntAct/BioGRID) [PMID 29568061]; KIRREL1 (BioGRID) [PMID 35696571]; KLC4 (IntAct/BioGRID) [PMID 29568061]; KLF16 (BioGRID) [PMID 35696571]; KLHL11 (BioGRID) [PMID 35696571]; KLKB1 (IntAct) [PMID 32814053]; KRI1 (IntAct/BioGRID) [PMID 29568061]; KRTAP10-9 (IntAct/BioGRID) [PMID 25416956]; KRTCAP2 (BioGRID) [PMID 35696571]; KTN1 (BioGRID) [PMID 35696571]; L1CAM (BioGRID) [PMID 35696571]; LAMA1 (BioGRID) [PMID 35696571]; LAMA4 (BioGRID) [PMID 35696571]; LAMA5 (BioGRID) [PMID 35696571]; LAMB1 (BioGRID) [PMID 35696571]; LAMB2 (BioGRID) [PMID 35696571]; LAMB3 (BioGRID) [PMID 35696571]; LAMC1 (BioGRID) [PMID 35696571]; LAMC3 (BioGRID) [PMID 35696571]; LAMP1 (BioGRID) [PMID 35696571].
TGOLN2 interacts with LAMP2 (BioGRID) [PMID 35696571]; LAMTOR1 (IntAct/BioGRID) [PMID 29568061]; LAMTOR3 (IntAct/BioGRID) [PMID 29568061]; LANCL1 (BioGRID) [PMID 35696571]; LARGE2 (BioGRID) [PMID 35696571]; LARS2 (IntAct/BioGRID) [PMID 26186194, 28514442]; LBR (IntAct/BioGRID) [PMID 29568061, 35696571]; LDLR (BioGRID) [PMID 35696571]; LEMD2 (BioGRID) [PMID 35696571]; LEMD3 (IntAct/BioGRID) [PMID 29568061, 35696571]; LGALS3BP (BioGRID) [PMID 35696571]; LGMN (BioGRID) [PMID 35696571]; LGR4 (BioGRID) [PMID 35696571]; LIFR (BioGRID) [PMID 35696571]; LIN7C (IntAct/BioGRID) [PMID 29568061]; LLGL1 (IntAct/BioGRID) [PMID 29568061]; LMAN1 (IntAct/BioGRID) [PMID 29568061, 35696571]; LMAN2 (BioGRID) [PMID 35696571]; LMAN2L (BioGRID) [PMID 35696571]; LMBRD2 (BioGRID) [PMID 35696571]; LMF2 (BioGRID) [PMID 35696571]; LNPEP (IntAct/BioGRID) [PMID 29568061, 35696571]; LOX (BioGRID) [PMID 35696571]; LOXL1 (BioGRID) [PMID 35696571]; LOXL2 (BioGRID) [PMID 35696571].
TGOLN2 interacts with LPCAT2 (BioGRID) [PMID 35696571]; LPCAT3 (BioGRID) [PMID 35696571]; LPCAT4 (BioGRID) [PMID 35696571]; LPGAT1 (BioGRID) [PMID 35696571]; LPL (IntAct/BioGRID) [PMID 32814053, 35696571]; LRBA (IntAct/BioGRID) [PMID 29568061]; LRIG2 (BioGRID) [PMID 35696571]; LRP1 (BioGRID) [PMID 35696571]; LRP10 (BioGRID) [PMID 35696571]; LRP11 (BioGRID) [PMID 35696571]; LRP12 (BioGRID) [PMID 35696571]; LRP1B (BioGRID) [PMID 35696571]; LRP4 (BioGRID) [PMID 35696571]; LRP5 (BioGRID) [PMID 35696571]; LRP6 (BioGRID) [PMID 35696571]; LRP8 (IntAct/BioGRID) [PMID 29568061, 35696571]; LRPAP1 (BioGRID) [PMID 35696571]; LRRC59 (BioGRID) [PMID 35696571]; LRRC8A (BioGRID) [PMID 35696571]; LRRC8C (BioGRID) [PMID 35696571]; LRRC8D (BioGRID) [PMID 35696571]; LRRFIP1 (BioGRID) [PMID 35696571]; LRRK2 (BioGRID) [PMID 24510904]; LSR (IntAct/BioGRID) [PMID 29568061]; LTBP1 (BioGRID) [PMID 35696571].
TGOLN2 interacts with LTBP2 (BioGRID) [PMID 35696571]; LTBP3 (BioGRID) [PMID 35696571]; LTBR (BioGRID) [PMID 35696571]; LTN1 (IntAct/BioGRID) [PMID 26186194, 28514442, 33961781, 35696571]; LUM (BioGRID) [PMID 35696571]; LY6K (BioGRID) [PMID 35696571]; LYAR (IntAct/BioGRID) [PMID 29568061]; LYSMD3 (BioGRID) [PMID 35696571]; M6PR (BioGRID) [PMID 35696571]; MADD (BioGRID) [PMID 35696571]; MAGEA8 (BioGRID) [PMID 33961781]; MAGT1 (BioGRID) [PMID 35696571]; MAN1A1 (BioGRID) [PMID 35696571]; MAN1A2 (BioGRID) [PMID 35696571]; MAN1B1 (BioGRID) [PMID 35696571]; MAN2A1 (BioGRID) [PMID 35696571]; MAN2A2 (BioGRID) [PMID 35696571]; MAN2B1 (BioGRID) [PMID 35696571]; MAN2B2 (BioGRID) [PMID 35696571]; MANBA (BioGRID) [PMID 35696571]; MANEA (BioGRID) [PMID 35696571]; MANEAL (BioGRID) [PMID 35696571]; MANF (BioGRID) [PMID 35696571]; MAP1B (BioGRID) [PMID 35696571]; MAP4 (BioGRID) [PMID 35696571].